Organism: Schizosaccharomyces pombe
Source: PomBase single-locus phenotype annotations

Genes whose perturbation gives this phenotype (1):
- cys11: cys11delta (deletion, cell growth assay) PMID:14981292

Phenotype: abolished cysteine synthase activity
A molecular function phenotype in which cysteine synthase activity is absent.
Identifier: FYPO:0003654
Synonyms: cysteine synthase activity abolished
Parent terms: is a abolished catalytic activity; is a abnormal cysteine synthase activity
